propagation
Homo sapiens, Harmonizome dataset GeneRIF Biological Term Annotations

Set type: biological term
Association: gene-biological term associations from literature-supported statements describing functions of genes
Measurement: association by literature curation

Genes (106):
- ADORA1 (adenosine A1 receptor)
- AKAP5 (A-kinase anchoring protein 5)
- APOBEC3G (apolipoprotein B mRNA editing enzyme catalytic subunit 3G)
- APP (amyloid beta precursor protein)
- ATM (ATM serine/threonine kinase)
- B2M (beta-2-microglobulin)
- BLVRA (biliverdin reductase A)
- BRAP (BRCA1 associated protein)
- CALM1 (calmodulin 1)
- CAPRIN1 (cell cycle associated protein 1)
- CASP1 (caspase 1)
- CBX2 (chromobox 2)
- CD209 (CD209 molecule)
- CD28 (CD28 molecule)
- CD4 (CD4 molecule)
- CD40 (CD40 molecule)
- CD46 (CD46 molecule)
- CD55 (CD55 molecule (Cromer blood group))
- CDC42 (cell division cycle 42)
- CDKN1A (cyclin dependent kinase inhibitor 1A)
- CDYL (chromodomain Y like)
- CENPA (centromere protein A)
- CENPN (centromere protein N)
- CES1 (carboxylesterase 1)
- CHD3 (chromodomain helicase DNA binding protein 3)
- CREBBP (CREB binding lysine acetyltransferase)
- CSTA (cystatin A)
- CTF1 (cardiotrophin 1)
- CXCR2 (C-X-C motif chemokine receptor 2)
- DEFB4A (defensin beta 4A)
- DNAJB1 (DnaJ heat shock protein family (Hsp40) member B1)
- E2F4 (E2F transcription factor 4)
- EGF (epidermal growth factor)
- EGFR (epidermal growth factor receptor)
- EIF2AK2 (eukaryotic translation initiation factor 2 alpha kinase 2)
- F10 (coagulation factor X)
- F2 (coagulation factor II, thrombin)
- F3 (coagulation factor III, tissue factor)
- F5 (coagulation factor V)
- F8 (coagulation factor VIII)
- FEZ1 (fasciculation and elongation protein zeta 1)
- FOS (Fos proto-oncogene, AP-1 transcription factor subunit)
- FUBP1 (far upstream element binding protein 1)
- GIPC3 (GIPC PDZ domain containing family member 3)
- GJB2 (gap junction protein beta 2)
- GJD3 (gap junction protein delta 3)
- GLI1 (GLI family zinc finger 1)
- GLI2 (GLI family zinc finger 2)
- GNA14 (G protein subunit alpha 14)
- GRIA1 (glutamate ionotropic receptor AMPA type subunit 1)
- HACD3 (3-hydroxyacyl-CoA dehydratase 3)
- HGS (hepatocyte growth factor-regulated tyrosine kinase substrate)
- HMGB1 (high mobility group box 1)
- HNRNPK (heterogeneous nuclear ribonucleoprotein K)
- HRAS (HRas proto-oncogene, GTPase)
- HSPA1A (heat shock protein family A (Hsp70) member 1A)
- HSPA4 (heat shock protein family A (Hsp70) member 4)
- HTRA2 (HtrA serine peptidase 2)
- HTT (huntingtin)
- IL10 (interleukin 10)
- IL1B (interleukin 1 beta)
- IL2 (interleukin 2)
- IL4 (interleukin 4)
- IL6 (interleukin 6)
- ITGA4 (integrin subunit alpha 4)
- ITGB7 (integrin subunit beta 7)
- LMAN1 (lectin, mannose binding 1)
- MAPK1 (mitogen-activated protein kinase 1)
- MAPK3 (mitogen-activated protein kinase 3)
- MAPT (microtubule associated protein tau)
- MIR122 (microRNA 122)
- MTOR (mechanistic target of rapamycin kinase)
- NANOG (Nanog homeobox)
- NFAT5 (nuclear factor of activated T cells 5)
- NOS1 (nitric oxide synthase 1)
- NOS2 (nitric oxide synthase 2)
- NOTCH3 (notch receptor 3)
- NTRK1 (neurotrophic receptor tyrosine kinase 1)
- PADI4 (peptidyl arginine deiminase 4)
- PANX1 (pannexin 1)
- PIN1 (peptidylprolyl cis/trans isomerase, NIMA-interacting 1)
- PML (PML nuclear body scaffold)
- PRDX1 (peroxiredoxin 1)
- PRKCB (protein kinase C beta)
- PRNP (prion protein (Kanno blood group))
- PSME3 (proteasome activator subunit 3)
- PTEN (phosphatase and tensin homolog)
- PTGS2 (prostaglandin-endoperoxide synthase 2)
- RAD51 (RAD51 recombinase)
- RAF1 (Raf-1 proto-oncogene, serine/threonine kinase)
- RS1 (retinoschisin 1)
- SCN5A (sodium voltage-gated channel alpha subunit 5)
- SNCA (synuclein alpha)
- SOCS1 (suppressor of cytokine signaling 1)
- SOD1 (superoxide dismutase 1)
- SYK (spleen associated tyrosine kinase)
- TARDBP (TAR DNA binding protein)
- TFPI (tissue factor pathway inhibitor)
- TNF (tumor necrosis factor)
- TNFSF10 (TNF superfamily member 10)
- TP53 (tumor protein p53)
- TSC2 (TSC complex subunit 2)
- TTC1 (tetratricopeptide repeat domain 1)
- VAMP7 (vesicle associated membrane protein 7)
- VPS4A (vacuolar protein sorting 4 homolog A)
- WNT7A (Wnt family member 7A)
